Drosophila insularis: curated Gene Ontology annotations
Source: UniProt-GOA
Evidence codes: ISS sequence or structural similarity

alcohol catabolic process (biological process, GO:0046164)
- Adh (Alcohol dehydrogenase): involved in, ISS

alcohol dehydrogenase (NAD+) activity (molecular function, GO:0004022)
- Adh: enables, ISS
